Organism: Homo sapiens
Source: miEAA, miRPathDB GO Biological process mature

microRNAs (1):
- hsa-miR-1911-5p

microRNA set: plasma lipoprotein particle assembly
